Gene set: Glucose 6-phosphate
Species: Homo sapiens
Database: Harmonizome dataset MW Enzyme Metabolite Associations
Link: https://www.kegg.jp/entry/C00092
Set type: metabolite
Association: protein-metabolite associations from low-throughput or high-throughput metabolomics studies
Measurement: association by data aggregation

Genes (12):
- GPI (glucose-6-phosphate isomerase)
- HK3 (hexokinase 3)
- G6PC2 (glucose-6-phosphatase catalytic subunit 2)
- G6PC3 (glucose-6-phosphatase catalytic subunit 3)
- HK2 (hexokinase 2)
- PGM1 (phosphoglucomutase 1)
- GCK (glucokinase)
- G6PD (glucose-6-phosphate dehydrogenase)
- G6PC1 (glucose-6-phosphatase catalytic subunit 1)
- PGM2 (phosphoglucomutase 2)
- ISYNA1 (inositol-3-phosphate synthase 1)
- HK1 (hexokinase 1)
